# Nfkb1 (nuclear factor of kappa light polypeptide gene enhancer in B cells 1, p105)

Organism: Mus musculus
Source: RegNetwork

Targets (366):
Acp5, Acta2, Ager, Ahrr, Akt1, Akt2, Akt3, Apoa1, Apoc3, Atp12a, Bcl10, Bcl2, Bcl2a1a, Bcl2a1b, Bcl2a1c, Bcl2a1d, Bcl2l1, Bik, Birc2, Birc3, Birc5, Birc7, Blk, Brca1, Cacna1e,
Card11, Card9, Casp1, Casp8, Ccl3, Ccl4, Ccl5, Ccnd1, Ccnd3, Cd14, Cebpb, Cebpg, Ces2c, Cfb, Cflar, Chat, Chuk, Csf1, Csf2, Cul1, Cxcl1, Cxcl10, Cxcl2, Cxcl9, Cxcr5,
Ebi3, Eif2ak2, Fas, Fasl, Fem1a, Gad1, Gadd45b, Gdnf, Gmeb2, Grk5, Hdac1, Hdac6, Hif1a, Hspb1, Icam1, Ifnb1, Ifngr1, Ifngr2, Ikbkb, Ikbkg, Il12a, Il12b, Il15, Il18, Il1a,
Il1b, Il1r1, Il1r2, Il1rn, Il2, Il23a, Il2ra, Il4, Il5, Il6, Irak2, Kdr, Madcam1, Malt1, Map3k1, Map3k14, Map3k7, Map3k8, Mapk1, Mapk10, Mapk11, Mapk12, Mapk13, Mapk14, Mapk3,
Mapk8, Mapk9, Mavs, Mir133c, Mir1905, Mir451b, Mir5103, Mir5113, Mir5118, Mir5125, Mir5133, Mir5136, Mir568, Mir6357, Mir6379, Mir6382, Mir6393, Mir6394, Mir6405, Mir6410, Mir669i, Mir669n, Mir721, Mmp2, Mmp9,
mmu-let-7a-1-3p, mmu-let-7a-5p, mmu-let-7b-3p, mmu-let-7b-5p, mmu-let-7c-2-3p, mmu-let-7c-5p, mmu-let-7d-3p, mmu-let-7d-5p, mmu-let-7f-1-3p, mmu-let-7f-5p, mmu-miR-100-3p, mmu-miR-100-5p, mmu-miR-135a-1-3p, mmu-miR-135a-5p, mmu-miR-143-3p, mmu-miR-143-5p, mmu-miR-146a-5p, mmu-miR-17-3p, mmu-miR-17-5p, mmu-miR-181a-1-3p, mmu-miR-181a-5p, mmu-miR-181b-1-3p, mmu-miR-181b-5p, mmu-miR-183-3p, mmu-miR-183-5p,
mmu-miR-187-3p, mmu-miR-187-5p, mmu-miR-18a-3p, mmu-miR-18a-5p, mmu-miR-1930-3p, mmu-miR-1930-5p, mmu-miR-19a-3p, mmu-miR-19a-5p, mmu-miR-19b-1-5p, mmu-miR-19b-3p, mmu-miR-208b-3p, mmu-miR-208b-5p, mmu-miR-20a-3p, mmu-miR-20a-5p, mmu-miR-216b-3p, mmu-miR-216b-5p, mmu-miR-218-2-3p, mmu-miR-218-5p, mmu-miR-219-2-3p, mmu-miR-219-5p, mmu-miR-28a-3p, mmu-miR-28a-5p, mmu-miR-297a-3p, mmu-miR-297a-5p, mmu-miR-29a-3p,
mmu-miR-29a-5p, mmu-miR-29b-1-5p, mmu-miR-29b-3p, mmu-miR-3060-3p, mmu-miR-3060-5p, mmu-miR-3063-3p, mmu-miR-3063-5p, mmu-miR-3064-3p, mmu-miR-3064-5p, mmu-miR-3070a-3p, mmu-miR-3070a-5p, mmu-miR-3070b-3p, mmu-miR-3070b-5p, mmu-miR-3074-1-3p, mmu-miR-3074-2-3p, mmu-miR-3074-5p, mmu-miR-3075-3p, mmu-miR-3075-5p, mmu-miR-3087-3p, mmu-miR-3087-5p, mmu-miR-3093-3p, mmu-miR-3093-5p, mmu-miR-30c-1-3p, mmu-miR-30c-5p, mmu-miR-30e-3p,
mmu-miR-30e-5p, mmu-miR-3102-3p, mmu-miR-3102-3p.2-3p, mmu-miR-3102-5p, mmu-miR-3102-5p.2-5p, mmu-miR-3107-3p, mmu-miR-3107-5p, mmu-miR-3110-3p, mmu-miR-3110-5p, mmu-miR-32-3p, mmu-miR-32-5p, mmu-miR-325-3p, mmu-miR-325-5p, mmu-miR-328-3p, mmu-miR-328-5p, mmu-miR-330-3p, mmu-miR-330-5p, mmu-miR-335-3p, mmu-miR-335-5p, mmu-miR-337-3p, mmu-miR-337-5p, mmu-miR-361-3p, mmu-miR-361-5p, mmu-miR-369-3p, mmu-miR-369-5p,
mmu-miR-374c-3p, mmu-miR-374c-5p, mmu-miR-377-3p, mmu-miR-377-5p, mmu-miR-384-3p, mmu-miR-384-5p, mmu-miR-409-3p, mmu-miR-409-5p, mmu-miR-410-3p, mmu-miR-410-5p, mmu-miR-412-3p, mmu-miR-412-5p, mmu-miR-452-3p, mmu-miR-452-5p, mmu-miR-466b-3p, mmu-miR-466b-5p, mmu-miR-466c-3p, mmu-miR-466c-5p, mmu-miR-467a-3p, mmu-miR-467a-5p, mmu-miR-470-3p, mmu-miR-470-5p, mmu-miR-504-3p, mmu-miR-504-5p, mmu-miR-5097,
mmu-miR-5115, mmu-miR-540-3p, mmu-miR-540-5p, mmu-miR-541-3p, mmu-miR-541-5p, mmu-miR-5617-3p, mmu-miR-5617-5p, mmu-miR-5621-3p, mmu-miR-5621-5p, mmu-miR-6418-3p, mmu-miR-6418-5p, mmu-miR-665-3p, mmu-miR-665-5p, mmu-miR-669a-3p, mmu-miR-669a-5p, mmu-miR-669h-3p, mmu-miR-669h-5p, mmu-miR-680, mmu-miR-7a-1-3p, mmu-miR-7a-5p, mmu-miR-802-3p, mmu-miR-802-5p, mmu-miR-874-3p, mmu-miR-874-5p, mmu-miR-9-3p,
mmu-miR-9-5p, mmu-miR-92a-1-5p, mmu-miR-92a-3p, mmu-miR-96-3p, mmu-miR-96-5p, Mogs, Myb, Myc, Myd88, Ncstn, Nfkb1, Nfkb2, Nfkbia, Nfkbib, Nfkbie, Nfkbiz, Ngf, Ngfr, Nol3, Nos2, Nudt1, Oprd1, Pax8, Pdpk1, Pgf,
Pias2, Pik3r2, Pkn1, Pkn2, Pkn3, Plau, Ppp2ca, Ppp2cb, Ppp2r1a, Ppp2r1b, Ppp2r2a, Ppp2r2b, Ppp2r2c, Ppp2r2d, Psen1, Psenen, Ptger2, Ptgs1, Ptgs2, Ptprv, Rac1, Rac2, Rac3, Raf1, Rdh16,
Rel, Rela, Relb, Ripk2, Sdc4, Sh2d3c, Socs3, Sqstm1, Tal1, Tapbp, Tbxa2r, Tert, Ticam1, Tlr2, Tlr3, Tlr4, Tnf, Tnfaip3, Tnfsf15, Tnip2, Traf1, Traf2, Traf3, Traf4, Traf5,
Traf6, Trp53, Trp53-ps, Ube2h, Ube2n, Ugcg, Vcam1, Vegfa, Vegfb, Vegfc, Vegfd, Wt1, Xiap, Zbp1, Zfp276, Zfp354c
